# protein peptidyl-prolyl isomerization

Organism: Candida albicans SC5314
Source: Gene Ontology annotations
Aspect: biological process
Evidence codes: IEA electronic annotation

The modification of a protein by cis-trans isomerization of a proline residue.

Genes annotated directly: acts upstream of or within, IEA (7):
CAALFM_C300950CA CYP5 CAALFM_C113260WA CAALFM_C305550CA CPR6 CPR3 CYP1

Identifier: GO:0000413
Synonyms: protein proline isomerization
Parent terms: is a peptidyl-proline modification
